Gene list: Hematocrit Increased
Species: Homo sapiens
Database: Harmonizome dataset DisGeNET Gene-Phenotype Associations
Link: https://www.disgenet.org/browser/0/1/0/C0239935
Set type: phenotype
Association: gene-phenotype associations curated from genetic association studies
Measurement: genetic association by data aggregation from genome-wide association and other genetic association studies

Genes (7):
- SLC35A2 (solute carrier family 35 member A2)
- VHL (von Hippel-Lindau tumor suppressor)
- EGLN1 (egl-9 family hypoxia inducible factor 1)
- SH2B3 (SH2B adaptor protein 3)
- EPO (erythropoietin)
- EPAS1 (endothelial PAS domain protein 1)
- JAK2 (Janus kinase 2)
